Set: MP_INCREASED_MINIATURE_EXCITATORY_POSTSYNAPTIC_CURRENT_FREQUENCY
Species: Mus musculus
Database: MSigDB 2026.2.Mm, Mammalian Phenotype Ontology
Description: increase in the number of occurrences of miniature excitatory postsynaptic currents per unit time
Exact source: MP:0014375

Members (8):
Adcy2 Ank2 C1qa Cdr1os Chmp4c Eif4ebp2 Lrfn3 Syngap1
